Organism: Homo sapiens
Source: CellMarker 2.0
Tissue: Skin
Condition: Melanoma

Marker genes (3):
- CXCL13 (C-X-C motif chemokine ligand 13): experiment (PMID 30595452, 32057296)
- CXCR5 (C-X-C motif chemokine receptor 5): experiment (PMID 35413271)
- PDCD1 (programmed cell death 1): reported as PD1; experiment (PMID 32057296)

Cell type: T follicular helper(Tfh) cell, Skin, Melanoma
Cell Ontology: CL:0002038
Papers: Dysfunctional CD8 T Cells Form a Proliferative, Dynamically Regulated Compartment within Human Melanoma. Cell 2019 (PMID 30595452) | Functional heterogeneity of lymphocytic patterns in primary melanoma dissected through single-cell multiplexing. eLife 2020 (PMID 32057296) | Neoantigen-specific CD4 + T cells in human melanoma have diverse differentiation states and correlate with CD8 + T cell, macrophage, and B cell function. Cancer cell 2022 (PMID 35413271)
